GO term: inorganic diphosphate transport
Species: Bos taurus
Database: Gene Ontology annotations
Description: The directed movement of inorganic diphosphate into, out of or within a cell, or between cells, by means of some agent such as a transporter or pore.
Identifier: GO:0030505
Synonyms: inorganic pyrophosphate transport
Parent terms: is a inorganic anion transport
Aspect: biological process
Evidence codes: IBA biological aspect of ancestor; IEA electronic annotation

Genes annotated directly (2):
- ANKH (ANKH inorganic pyrophosphate transport regulator): involved in, IEA
- ENPP1 (ectonucleotide pyrophosphatase/phosphodiesterase 1): involved in, IBA
